# AMODIAQUINE

Organism: Homo sapiens
Source: DGIdb

Targets (4):
- HNMT (histamine N-methyltransferase): TTD
- CYP1A1 (cytochrome P450 family 1 subfamily A member 1): PharmGKB
- G6PD (glucose-6-phosphate dehydrogenase): PharmGKB
- CYP1B1 (cytochrome P450 family 1 subfamily B member 1): PharmGKB
